GO term: Golgi lumen acidification
Species: Rattus norvegicus
Database: Gene Ontology annotations
Description: Any process that reduces the pH of the Golgi lumen, corresponding to an increase in hydrogen ion concentration.
Identifier: GO:0061795
Synonyms: Golgi apparatus lumen acidification
Parent terms: is a intracellular pH reduction
Aspect: biological process
Evidence codes: ISO sequence orthology

Genes annotated directly (3):
- Slc9a7 (solute carrier family 9 member A7): involved in, ISO
- Slc9a8 (solute carrier family 9 member A8): involved in, ISO
- Ube3a (ubiquitin protein ligase E3A): involved in, ISO
